Organism: Homo sapiens
Source: miEAA, miRPathDB GO Cellular component mature

microRNAs (1):
hsa-miR-155-5p

microRNA set: epsilon DNA polymerase complex
